Gene list: il1f10
Species: Homo sapiens
Database: Harmonizome dataset GeneRIF Biological Term Annotations
Description: interleukin 1 family, member 10 (theta). The protein encoded by this gene is a member of the interleukin 1 cytokine family. This gene and eight other interleukin 1 family genes form a cytokine gene cluster on chromosome 2. This cytokine is thought to participate in a network of interleukin 1 family members to regulate adapted and innate immune responses. Two alternatively spliced transcript variants encoding the same protein have been reported. [provided by RefSeq, Jul 2008] (NCBI Entrez Gene Database, 84639)
Set type: biological term
Association: gene-biological term associations from literature-supported statements describing functions of genes
Measurement: association by literature curation

Genes (3):
- IL1A (interleukin 1 alpha)
- IL1RN (interleukin 1 receptor antagonist)
- IL38 (interleukin 38)
